Gene list: Marasmus
Species: Homo sapiens
Database: Harmonizome dataset DISEASES Text-mining Gene-Disease Association Evidence Scores 2025
Set type: disease
Association: gene-disease associations from automated text-mining of biomedical literature
Measurement: association by text-mining

Genes (45):
ALB TTR AFG1L INS IGF1 CD4 LEP LRRFIP1 GOT1L1 CRP PIGR IGFBP3 BCHE IL6 EPB41L1 CD8A PIGN CP ORM2 IL10 ORM1 GHRL GPX3 TBCD LRRK1
CYP1A2 GPT GCG GH1 SERPINA1 LPA CFTR GPX6 GPX8 GPX5 HPD GPX7 A2M CELA3B IFNG SOFU1 GPX2 BGLAP TMEM236 FES
